# cysteinyl-tRNA aminoacylation

Organism: Schizosaccharomyces pombe
Source: Gene Ontology annotations
Aspect: biological process
Evidence codes: IBA biological aspect of ancestor; IEA electronic annotation

The process of coupling L-cysteine to cysteinyl-tRNA, catalyzed by cysteinyl-tRNA synthetase. A cysteinyl-tRNA synthetase is a class-I synthetase. The activated amino acid is transferred to the 2'-OH group of a cysteine-accepting tRNA. The 2'-O-aminoacyl-tRNA will ultimately migrate to the 3' position via transesterification.

Genes annotated directly (1):
- SPOM_SPAC29E6.06C (cysteine--tRNA(Cys) ligase Crs1): involved in, IEA; IBA

Identifier: GO:0006423
Parent terms: is a tRNA aminoacylation for protein translation
